Organism: Homo sapiens
Source: Enrichr library PFOCR Pathways 2023
Set type: genes read from a pathway figure of a published paper
Resource: https://pfocr.wikipathways.org/

Genes (10):
AMOT, AREG, BIRC5, CCN2, LATS1, LATS2, MST1, PATJ, SAV1, TAFAZZIN

Gene list: PMC3383919 F1
Study: PMC3383919
